microRNA set: glutamate metabolic process
Species: Mus musculus
Database: miEAA, miRPathDB GO Biological process mature

microRNAs (1):
mmu-miR-653-5p
